mRNA cap binding complex binding
Gallus gallus, Gene Ontology annotations

Binding to a mRNA cap binding complex.

Identifier: GO:0140262
Parent terms: is a protein-containing complex binding
Aspect: molecular function
Evidence codes: IEA electronic annotation

Genes annotated directly (3):
- PIWIL1 (piwi like RNA-mediated gene silencing 1): enables, IEA
- PHAX (phosphorylated adaptor for RNA export): enables, IEA
- ZC3H18 (zinc finger CCCH-type containing 18): enables, IEA
